increased protein localization to CENP-A containing chromatin
Schizosaccharomyces pombe, PomBase single-locus phenotype annotations

A cell phenotype observed in the vegetative growth phase of the life cycle in which the localization of a protein to CENP-A containing chromatin is increased.

Identifier: FYPO:0007295
Synonyms: increased protein localisation to CENP-A containing chromatin; increased protein localization to CENP-A containing chromatin during vegetative growth; increased protein localization to centromeric core region chromatin
Parent terms: is a abnormal protein localization to CENP-A containing chromatin

Genes whose perturbation gives this phenotype (4):
- cnp1 (centromere-specific histone H3 CENP-A): cnp1-76 (amino_acid_mutation, Not assayed or wild type, Co-immunoprecipitation experiment) PMID:17677001; cnp1+ (wild_type, Overexpression, Co-immunoprecipitation experiment) PMID:17677001; cnp1-169 (amino_acid_mutation, Not assayed or wild type, Co-immunoprecipitation experiment) PMID:17677001; 2 more
- mis15 (kinetochore protein Mis15): mis15-68 (amino_acid_mutation, Not assayed or wild type, Chromatin immunoprecipitation experiment) PMID:35970865
- mis6 (centromere connector protein mis6): mis6-302 (amino_acid_mutation, Knockdown, Chromatin immunoprecipitation experiment) PMID:35970865
- pmt3 (small ubiquitin-like modifier pmt3): pmt3-KallR (amino_acid_mutation, Not assayed or wild type, microscopy) PMID:41330900
